procollagen-proline dioxygenase activity
Homo sapiens, Harmonizome dataset GO Molecular Function Annotations 2015

Catalysis of the reaction: procollagen L-proline + 2-oxoglutarate + O2 = procollagen trans-hydroxy-L-proline + succinate + CO2. (Gene Ontology, GO_0019798)

Link: http://amigo.geneontology.org/amigo/term/GO:0019798
Set type: molecular function

Genes (7):
P3H1, P3H2, P3H3, P4HA1, P4HA2, P4HA3, P4HB
